Colletotrichum orbiculare MAFF 240422: curated Gene Ontology annotations
Source: UniProt-GOA
Evidence codes: EXP inferred from experiment; ISS sequence or structural similarity

ATP hydrolysis activity (molecular function, GO:0016887)
- PEX6 (Peroxisomal ATPase PEX6): enables, ISS

GTPase activity (molecular function, GO:0003924)
- TUB1 (Tubulin alpha chain): enables, ISS

protein serine kinase activity (molecular function, GO:0106310)
- HOG1 (Mitogen-activated protein kinase HOG1): enables, ISS

scytalone dehydratase activity (molecular function, GO:0030411)
- SCD1 (Scytalone dehydratase): enables, EXP PMID:8953707

endosome (cellular component, GO:0005768)
- SCD1: located in, ISS

extracellular region (cellular component, GO:0005576)
- NIS1 (Necrosis-inducing secreted protein 1): located in, EXP PMID:24850852; located in, EXP PMID:22352720
- MC69 (Secreted virulence factor MC69): located in, EXP PMID:24850852

host cell cytoplasm (cellular component, GO:0030430)
- NIS1: located in, EXP PMID:24850852

peroxisomal membrane (cellular component, GO:0005778)
- PEX6: located in, ISS
